Organism: Mus musculus
Source: Gene Ontology annotations
Aspect: biological process
Evidence codes: IDA direct assay; IEA electronic annotation; IEP expression pattern; IGI genetic interaction; IMP mutant phenotype; ISO sequence orthology

Genes annotated directly (48):
- Arg2 (arginase type II): involved in, IEP PMID:16545622
- Bcl2 (B cell leukemia/lymphoma 2): acts upstream of or within, IMP PMID:8623928
- Bdnf (brain derived neurotrophic factor): acts upstream of or within, IDA PMID:16018995
- Bmp4 (bone morphogenetic protein 4): acts upstream of or within, IDA (results in development of ureteric bud) PMID:12631064; IMP (results in development of ureter) PMID:12631064; ISO
- Bmp7 (bone morphogenetic protein 7): involved in, IMP PMID:9693150
- Bmper (BMP-binding endothelial regulator): involved in, IEP PMID:16545622
- Cat (catalase): involved in, ISO; IEA
- Cer1 (cerberus 1, DAN family BMP antagonist): involved in, IMP PMID:22114682
- Crlf1 (cytokine receptor-like factor 1): involved in, IEP PMID:16545622
- Dlg1 (discs large MAGUK scaffold protein 1): acts upstream of or within, IMP (results in development of ureter) PMID:17435047
- Epcam (epithelial cell adhesion molecule): involved in, IEP PMID:16545622
- Eya1 (EYA transcriptional coactivator and phosphatase 1): acts upstream of or within, IGI with Six1 (results in development of ureteric bud) PMID:16018995; IGI with Pax2 (results in development of ureteric bud) PMID:16018995
- Fgfr1 (fibroblast growth factor receptor 1): acts upstream of or within, IGI with Fgfr2 (results in development of ureteric bud) PMID:16442091
- Fgfr2 (fibroblast growth factor receptor 2): acts upstream of or within, IGI with Fgfr1 (results in development of ureteric bud) PMID:16442091
- Foxc1 (forkhead box C1): acts upstream of or within, IMP PMID:10704385
- Foxc2 (forkhead box C2): acts upstream of or within, IMP PMID:10704385
- Gdf11 (growth differentiation factor 11): acts upstream of or within, IMP (results in development of ureteric bud) PMID:12729564
- Gdnf (glial cell line derived neurotrophic factor): acts upstream of or within, IGI with Spry1 (results in development of ureteric bud) PMID:15691764; IDA PMID:15905075
- Gsta3 (glutathione S-transferase, alpha 3): involved in, IEP PMID:16545622
- Lhx1 (LIM homeobox protein 1): acts upstream of or within, IMP (results in development of ureteric bud) PMID:15930111
- Nog (noggin): acts upstream of or within, IDA PMID:12141440
- Npnt (nephronectin): acts upstream of or within, IMP (results in development of ureteric bud) PMID:17537792
- Osr1 (odd-skipped related transcription factor 1): involved in, IMP PMID:16790474
- Pax2 (paired box 2): acts upstream of or within, IGI with Six1 (results in development of ureteric bud) PMID:16018995; IGI with Eya1 (results in development of ureteric bud) PMID:16018995
- Rara (retinoic acid receptor, alpha): acts upstream of or within, IMP PMID:12195422 | involved in, IEA
- Rarb (retinoic acid receptor, beta): acts upstream of or within, IMP PMID:12195422 | involved in, IEA
- Ret (ret proto-oncogene): acts upstream of or within, IMP PMID:12195422
- Robo2 (roundabout guidance receptor 2): involved in, IMP PMID:15130495; ISO
- Sall1 (spalt like transcription factor 1): acts upstream of or within, IMP (results in development of ureteric bud) PMID:11688560
- Sdc4 (syndecan 4): involved in, IEA
- Sfrp1 (secreted frizzled-related protein 1): involved in, IEP PMID:16545622
- Sim1 (single-minded family bHLH transcription factor 1): involved in, IEP PMID:16545622
- Six1 (sine oculis-related homeobox 1): acts upstream of or within, IMP (results in development of ureteric bud) PMID:12783782; IGI with Eya1 (results in development of ureteric bud) PMID:16018995; IGI with Pax2 (results in development of ureteric bud) PMID:16018995
- Slit2 (slit guidance ligand 2): involved in, IEA; ISO
- Smad1 (SMAD family member 1): involved in, IEP PMID:14656760; IEA
- Smad2 (SMAD family member 2): involved in, IEP PMID:14656760; IEA
- Smad3 (SMAD family member 3): involved in, IEP PMID:14656760; IEA
- Smad4 (SMAD family member 4): involved in, IEA
- Smad5 (SMAD family member 5): involved in, IEP PMID:14656760; IEA
- Smad6 (SMAD family member 6): involved in, IEP PMID:14656760; IEA
- Smad7 (SMAD family member 7): involved in, IEP PMID:14656760; IEA
- Smad9 (SMAD family member 9): involved in, IEP PMID:14656760; IEA
- Spry1 (sprouty RTK signaling antagonist 1): acts upstream of or within, IGI with Gdnf (results in development of ureteric bud) PMID:15691764; IMP (results in development of ureteric bud) PMID:15691764
- Tcf21 (transcription factor 21): acts upstream of or within, IMP PMID:10572052
- Tgfb1 (transforming growth factor, beta 1): involved in, IEP PMID:14656760
- Tshz3 (teashirt zinc finger family member 3): acts upstream of or within, IMP PMID:18776146
- Vcan (versican): involved in, IEP PMID:16545622
- Wt1 (WT1 transcription factor): involved in, IMP PMID:10322633

Further genes annotated to more specific terms (53):
Adamts16, Agt, Bmp2, Calb1, Cd44, Cited1, Ctnnb1, Ctnnbip1, Dchs1, Dchs2, Dspp, Fat4, Fgf1, Fgf2, Fgf8, Fmn1, Foxd1, Foxj1, Gata3, Gli3, Gpc3, Greb1l, Grem1, Gzf1, Hes1,
Hey1, Hnf1b, Hoxa11, Hoxd11, Hs2st1, Hs3st3a1, Hs3st3b1, Ilk, Kif26b, Lama5, Lzts2, Myc, Pax8, Pbx1, Pgf, Pkd2, Pspn, Ptch1, Shh, Sox9, Tacstd2, Timeless, Tmem59l, Wnt1, Wnt11,
Wnt4, Wnt6, Wnt9b

GO term: ureteric bud development
The process whose specific outcome is the progression of the ureteric bud over time, from its formation to the mature structure.
Identifier: GO:0001657
Parent terms: is a mesonephric tubule development
Child terms with annotated genes: metanephric part of ureteric bud development (4); ureteric bud morphogenesis (65); mesenchymal cell proliferation involved in ureteric bud development (2)
